hypertrophic cardiomyopathy 8
Xenopus tropicalis, Alliance of Genome Resources disease annotations

A familial hypertrophic cardiomyopathy that has material basis in homozygous or heterozygous mutation in the MYL3 gene.

Identifier: DOID:0110314
Synonyms: cardiomyopathy, familial hypertrophic, 8; cardiomyopathy hypertrophic mid-left ventricular chamber type 1; CMH8
Parent terms: is a familial hypertrophic cardiomyopathy
Evidence codes: IEA electronic annotation

Associated genes (1):
- myl3 (myosin light chain 3): implicated via orthology, IEA based on MYL3 (Hsa)
